tooth mineralization
Homo sapiens, Harmonizome dataset GO Biological Process Annotations 2023

The process in which calcium salts are deposited into calcareous tooth structures such as dental enamel, dentin and cementum. (Gene Ontology, GO_0034505)

Link: http://amigo.geneontology.org/amigo/term/GO_0034505
Set type: biological process
Association: gene-biological process associations from curated gene annotations
Measurement: association by literature curation

Genes (8):
- AMELX (amelogenin X-linked)
- AMELY (amelogenin Y-linked)
- COL1A1 (collagen type I alpha 1 chain)
- FAM20A (FAM20A golgi associated secretory pathway pseudokinase)
- SLC24A4 (solute carrier family 24 member 4)
- STIM1 (stromal interaction molecule 1)
- TBX1 (T-box transcription factor 1)
- TSPEAR (thrombospondin type laminin G domain and EAR repeats)
